Organism: Mus musculus
Source: Enrichr library MGI Mammalian Phenotype 2017
Set type: genes associated with a phenotype

Genes (20):
Alg10, Ap1g1, Cdh23, Cdkn2d, Cldn9, Fgf20, Fgfr1, Gfi1, Gsdme, Hr, Igf1r, Jag1, Mif, Myo3a, Myo7a, Slc26a5, Slc44a2, Thrb, Tshr, Ush2a

Set: MP:0004402 decreased cochlear outer hair cell number
